GPCR unspecific (GPCR)
Therapeutic Target Database, discontinued target



Drugs by highest clinical status
Discontinued in Phase 2: R-873 (agonist)
Discontinued in Phase 1: R-701 (antagonist); R-1068 (modulator); R1204 (modulator)
Terminated: R-1554 (antagonist); R-1315 (modulator); R-1437 (antagonist)
